Set: h2ax
Species: Homo sapiens
Database: Harmonizome dataset GeneRIF Biological Term Annotations
Set type: biological term
Association: gene-biological term associations from literature-supported statements describing functions of genes
Measurement: association by literature curation

Genes (47):
- ATM (ATM serine/threonine kinase)
- ATR (ATR checkpoint kinase)
- BAZ1B (bromodomain adjacent to zinc finger domain 1B)
- BCL2L11 (BCL2 like 11)
- BLM (BLM RecQ like helicase)
- BRCA1 (BRCA1 DNA repair associated)
- BRCA2 (BRCA2 DNA repair associated)
- CAPNS1 (calpain small subunit 1)
- CDKN1A (cyclin dependent kinase inhibitor 1A)
- CENPA (centromere protein A)
- CHEK2 (checkpoint kinase 2)
- EYA2 (EYA transcriptional coactivator and phosphatase 2)
- EYA3 (EYA transcriptional coactivator and phosphatase 3)
- H1-1 (H1.1 linker histone, cluster member)
- H2AC18 (H2A clustered histone 18)
- H2AC20 (H2A clustered histone 20)
- H2AX (H2A.X variant histone)
- KAT5 (lysine acetyltransferase 5)
- LIG4 (DNA ligase 4)
- MCPH1 (microcephalin 1)
- MDC1 (mediator of DNA damage checkpoint 1)
- MIR24-1 (microRNA 24-1)
- MRE11 (MRE11 double strand break repair nuclease)
- MST1 (macrophage stimulating 1)
- NBN (nibrin)
- NTRK1 (neurotrophic receptor tyrosine kinase 1)
- PARP1 (poly(ADP-ribose) polymerase 1)
- PRKDC (protein kinase, DNA-activated, catalytic subunit)
- RAD17 (RAD17 checkpoint clamp loader component)
- RAD50 (RAD50 double strand break repair protein)
- RAD51 (RAD51 recombinase)
- RNF168 (ring finger protein 168)
- RPAP3 (RNA polymerase II associated protein 3)
- RUVBL2 (RuvB like AAA ATPase 2)
- SIRT1 (sirtuin 1)
- SLC11A1 (solute carrier family 11 member 1)
- SMARCA5 (SNF2 related chromatin remodeling ATPase 5)
- SUPT16H (SPT16 homolog, facilitates chromatin remodeling subunit)
- TOP1 (DNA topoisomerase I)
- TOPORS (TOP1 binding arginine/serine rich protein, E3 ubiquitin ligase)
- TP53 (tumor protein p53)
- TP53BP1 (tumor protein p53 binding protein 1)
- UNG (uracil DNA glycosylase)
- USP17L2 (ubiquitin specific peptidase 17 like family member 2)
- XPA (XPA, DNA damage recognition and repair factor)
- XRCC4 (X-ray repair cross complementing 4)
- XRCC6 (X-ray repair cross complementing 6)
